Set: atg4c
Species: Homo sapiens
Database: Harmonizome dataset GeneRIF Biological Term Annotations
Description: autophagy related 4C, cysteine peptidase. Autophagy is the process by which endogenous proteins and damaged organelles are destroyed intracellularly. Autophagy is postulated to be essential for cell homeostasis and cell remodeling during differentiation, metamorphosis, non-apoptotic cell death, and aging. Reduced levels of autophagy have been described in some malignant tumors, and a role for autophagy in controlling the unregulated cell growth linked to cancer has been proposed. This gene encodes a member of the autophagin protein family. The encoded protein is also designated as a member of the C-54 family of cysteine proteases. Alternate transcriptional splice variants, encoding the same protein, have been characterized. [provided by RefSeq, Jul 2008] (NCBI Entrez Gene Database, 84938)
Set type: biological term
Association: gene-biological term associations from literature-supported statements describing functions of genes
Measurement: association by literature curation

Genes (4):
- ATG4C (autophagy related 4C cysteine peptidase)
- BECN1 (beclin 1)
- MIR376B (microRNA 376b)
- MTOR (mechanistic target of rapamycin kinase)
